# Breast implant-associated anaplastic large cell lymphoma

Organism: Homo sapiens
Source: Orphanet rare diseases and associated genes

A rare T-cell non-Hodgkin lymphoma characterized clinically by tumor developing exclusively after exposure to textured breast implants, and arising typically from the periprosthetic capsule surrounding them. Despite being a hematological malignancy, it behaves as a solid tumor.

Associated genes (6):
- BRCA1 (BRCA1 DNA repair associated): major susceptibility factor, PMID:40512039
- BRCA2 (BRCA2 DNA repair associated): major susceptibility factor, PMID:40512039
- JAK1 (Janus kinase 1): disease-causing somatic mutation(s), PMID:33660353
- JAK2 (Janus kinase 2): part of a fusion gene, PMID:33660353
- STAT3 (signal transducer and activator of transcription 3): disease-causing somatic mutation(s), PMID:30546832 | part of a fusion gene, PMID:33660353
- TP53 (tumor protein p53): major susceptibility factor, PMID:30546832

Identifier: ORPHA:667662
Parent terms: is a T-cell non-Hodgkin lymphoma
